NCI-H2135
Homo sapiens, Harmonizome dataset COSMIC Cell Line Gene CNV Profiles

disease: non-small cell lung cancer (Cell Line Ontology, CLO_0008057)

Set type: cell line
Association: gene-cell line associations by copy number variation of gene across cell lines
Measurement: copy number variation by microarray

High copy number (93):
ARL6, OR5K4, ST3GAL6-AS1, CLDND1, GABRR3, OR5H15, OR5H14, GPR15, CPOX, OR5AC2, OR5K2, RIOX2, OR5K1, OR5K3, CRYBG3, ST3GAL6, OR5H2, OR5H1, OR5H6, DCBLD2, LINC00879, ADGRL4, IFI44, IFI44L, CLCA2,
MIR548AP, COL24A1, CLCA1, CLCA4, HS2ST1, CLCA3P, LMO4, MCOLN2, LPAR3, SH3GLB1, ADGRL2, SELENOF, ODF2L, SPATA1, CTBS, RWDD3, LINC01555, SNX7, MIR137, PKN2, PLPPR5, MIR2682, LOC100129620, SSX2IP, DNASE2B,
GNG5, UOX, RPF1, LOC729987, TLCD4-RWDD3, SAMD13, FLJ31662, TTLL7, TLCD4, PLPPR4, PTBP2, DPYD-AS1, LRFN5, HEY1, STMN2, MRPS28, MIR5708, ZBTB10, TPD52, ZNF704, EPHA6, DNAJB4, PTGFR, GIPC2, NEXN,
MGC27382, FUBP1, MIGA1, AK5, ST6GALNAC5, NSUN3, ARL13B, STX19, ZZZ3, DHFR2, USP33, PROS1, PIGK, MIR137HG, PRKACB, DPYD, MIR1208, PVT1

Low copy number (9):
- BMP6 (bone morphogenetic protein 6)
- DCUN1D2 (defective in cullin neddylation 1 domain containing 2)
- SLC9D1 (solute carrier family 9 member D1)
- ADPRHL1 (ADP-ribosylhydrolase like 1)
- SNX3 (sorting nexin 3)
- EDEM1 (ER degradation enhancing alpha-mannosidase like protein 1)
- ARL8B (ARF like GTPase 8B)
- EEF1DP3 (eukaryotic translation elongation factor 1 delta pseudogene 3)
- CES1P1 (carboxylesterase 1 pseudogene 1)
